Organism: Homo sapiens
Source: Alliance of Genome Resources disease annotations
Evidence codes: IAGP association of genotype and phenotype

Associated genes (1):
- SETBP1 (SET binding protein 1): implicated, IAGP

Disease: autosomal dominant intellectual developmental disorder 29
An autosomal dominant intellectual developmental disorder that has material basis in an autosomal dominant mutation of the SETBP1 gene on chromosome 18q12.3.
Identifier: DOID:0070059
Synonyms: autosomal dominant mental retardation 29; autosomal dominant non-syndromic intellectual disability 29; intellectual disability, autosomal dominant 29; MRD29
Parent terms: is a autosomal dominant intellectual developmental disorder
